# melatonin binding

Organism: Bos taurus
Source: Gene Ontology annotations
Aspect: molecular function
Evidence codes: IEA electronic annotation

Binding to melatonin.

Genes annotated directly (1):
- NQO2 (N-ribosyldihydronicotinamide:quinone dehydrogenase 2): enables, IEA

Identifier: GO:1904408
Parent terms: is a binding
